Transcription factor: PAX6 (paired box 6)
Species: Homo sapiens
Database: TFLink, small- and large-scale evidence

Targets (1723):
H2BC21, ERBIN, SNRNP40, SFRP2, SAXO1, HDAC10, DHRS4L2, DNAJA1, C2CD3, RASA1, UBE2D1, INSM1, DDX52, EEF1AKMT4-ECE2, CWF19L2, GPATCH2, METTL25, ZNF250, GOSR2, HOXB6, TMEM205, DNAJB4, CCDC171, LYAR, TGM2,
GLS, KLF2, MAP7, FBXO22, ODF2L, UAP1, COL8A1, TGDS, VEPH1, FAM174B, NFASC, TCF4, TTPAL, TEKTIP1, LRRC23, NT5DC3, EMC9, SYDE2, PABPC4, AP2M1, KLHL7, MON2, VMA12, ANKRD17, EEF1AKMT4,
ANKEF1, RBM15B, EXT1, USP15, DPY30, RPS3, DYRK3, SELENOW, TRIM26, ID3, PRR3, GPAM, DCTN5, MTFP1, SBNO2, TMCO1, TMEM179B, NRBP1, CSGALNACT2, PSEN1, CCDC88A, EIF1, ARB2A, E2F5, BPHL,
DNAJC25-GNG10, KLHDC2, SSH3, C8orf58, RAB3D, FANCL, TSPYL2, SOX17, MSANTD3, SSTR5, DDX46, HIPK1, FBXO5, HELQ, TMEM183A, C2orf68, GDF15, PRR5L, SGK1, TMEM132C, MCOLN1, INS-IGF2, H2BC26, TLX3, HS2ST1,
CITED2, TRIQK, ANXA2, MUC1, DHRS3, MARVELD3, UBL5, CFAP276, DLX1, CASC3, CP, CNTD1, ATG16L1, PPARD, CLK1, FAM47E, LPIN2, SUPT20H, TBR1, BCDIN3D, C6orf62, LFNG, WDR11, STK10, DKK3,
BTG2, LRCH3, CD164, TRIM29, GTF2H4, APBB2, MSI1, FAM131A, ZNF181, GFOD2, TSSC4, ZSCAN20, NUP155, AP4E1, C3orf38, RAB3GAP2, WRAP53, VGLL2, RCBTB1, NT5DC2, LMLN, FAM43A, PIH1D1, ACVR1, SEPTIN11,
NUP188, FYRD1, ANKRA2, DCLK1, NKTR, PRMT7, SYBU, CKS2, GABPB1, HSD17B6, TSPAN4, POLG2, CCND3, RBM4, TCTA, CAMSAP2, PIM1, ACTN4, UQCRH, ASXL3, RFX3, PLXNA3, PPME1, FSCN1, P2RX6,
AKAP8, DGKE, PHF19, FANCG, NOL4L, TPR, INO80B, EPSTI1, GLYCTK, LRRFIP2, SNRNP48, TAF9B, DNAAF11, MORC3, HNRNPUL2, WDR6, PEX39, RND3, WDR37, LYPD1, MOB3A, ITPR1, RIOK2, EIF3F, SNRPE,
DYNLT4, TAF5, FBXO11, CUL7, PDCD1LG2, CRIPTO, RPL12, PIGBOS1, H2AC25, RHOB, PIGB, NAE1, GIPC2, REST, CEND1, VMAC, SCIN, WSB1, ZC3H10, OGT, ABCF3, CNBD2, SAT1, PDK2, HDHD2,
FZD8, NFS1, KLF6, STK11IP, SYNGAP1, CHMP2A, LDLRAP1, NDST2, CLHC1, TOR4A, GSTO2, SUCLA2, PIP5KL1, ST18, ITM2B, CDK11A, ING1, APTX, STXBP1, SGPL1, SPATA17, CLNS1A, GTF2A1, IRF2BP1, CIRBP,
RAP1GDS1, C2CD2L, PTPN1, SUPT5H, NBEA, GLYR1, CAB39L, MARCHF6, DDR1, INO80B-WBP1, HMX3, CPT1B, EIF2B1, CBX5, WDR1, ARL14EP, ZNF621, PUS7, CD68, GARIN2, TNRC6B, TM2D3, COX16, CLRN3, CTSB,
NABP1, BAIAP2, AREL1, SAMD4B, ZIC5, SERPINE1, UBAP2, LPGAT1, NIF3L1, ZNF654, EXOSC9, C2CD4D, RBSN, PECR, NRP1, TARBP2, HMBOX1, SSBP1, HNRNPUL1, TMEM267, RMDN1, TAF8, MYO1E, NUBP2, FAM228B,
CDC26, SLC30A6, AAR2, RUFY1, TLE1, HARBI1, MARS2, TRAPPC6B, BET1L, NEK8, SNU13, SIX3, CPNE8, RPL13, RASGEF1B, UTP15, JOSD2, URGCP, NOL9, IREB2, IPO4, KCNJ10, EFNB2, RAB23, FAM13A,
NKAIN4, BOLA1, TATDN3, ARRDC3, SMAD6, BNIP3, ZDHHC14, SEC31A, CLDN6, PCBP2, PRMT9, GATA6, TMSB4X, TUBGCP6, BAG2, WBP1, USP40, MLLT3, GPAA1, TBL1X, NDUFAF3, EIF3A, ZSCAN31, TMEM70, MAB21L2,
GSTCD, PARP2, CCDC59, EIF5B, TIMP2, MCMBP, ANKMY2, DNAI7, GSC, CDC25C, H2AX, LRIF1, TMEM218, GALNT16, PMPCA, ZNF398, HMMR, MCL1, SMAD7, UNC13D, RAB40C, PLAG1, INTS12, CSRNP2, MYH9,
RNPEP, TRIM66, ANP32E, FRYL, SMIM30, TNRC6C, CCDC28B, PPFIA1, GATD1, GAB1, CHD8, ANKRD13C, PIGL, EXOSC5, CLCN3, SMG7, NHERF1, CCDC6, HSD17B1, PRDM10, CCDC106, MYL6B, TMED2, ALG3, DLG4,
POU2F3, TRIM52, CCDC43, HEXIM1, PDE1A, UPP2, RAB11A, MED16, GNPDA2, BHLHE41, POLR2E, HMCES, RHOA, EHD4, UBN1, COX20, NMT1, GREM1, DRC5, SACK1E, EPHA2, PRICKLE1, UNC80, ALG11, API5,
PLK4, MYH10, RIT1, RMND1, SEC24C, VXN, NKIRAS1, TRABD2A, HJURP, PPIP5K2, CCDC78, ELAC1, TM4SF4, KDSR, VPS9D1, TANC1, TYSND1, UPF3A, RBM12, RPL41, HES1, GTSE1, TAF1D, DHRS4, ZC3H12A,
IL34, THSD4, TRPT1, EPS8, MBD1, TAFA2, SETDB2, ISL2, SP2, UBB, RHOBTB1, CAPS2, BTBD19, POLR2M, ZNF141, ELF3, ZNF852, STAT1, C9orf85, CCNL2, EPAS1, RGL3, VGF, H2AC4, GPN1,
KNL1, MARCKS, VPS50, NUDCD2, HAS3, DIO2, AATF, PRDX2, RDH10, EGLN2, CPS1, POU2F1, EIF4E2, NDUFV2, MAML1, SNAPC5, RPL17, SLC7A6OS, POPDC2, ZNF385B, H2BC5, FHAD1, ZNF549, ESYT1, CZIB,
POLR1H, NPW, ERRFI1, ARIH1, POLD1, YPEL4, ADH5, SLTM, RNF225, TCAF1, CLPTM1, KIAA0753, STK40, RRAGA, ELMOD3, KDM4A, ZDHHC12, CRELD1, POFUT4, FBXO46, TMEM41B, EMSY, ZNF121, BTF3L4, MRGBP,
ZNF317, H2BC12, UBQLN2, PDZK1, IGF2R, ADD1, NCOA3, ABAT, H2BC17, OSBP, MET, DRAP1, OAZ1, EEF1A1, CLIC4, SP1, INTS6L, BKGD, CCP110, EXOSC6, MEIS2, TMEM229B, SF3A3, VEZF1, ITGB1,
PSME3IP1, PRDX1, PRR12, ZRANB3, RMI2, G3BP2, ENOPH1, SLFN5, RAB5B, MAB21L4, EDRF1, PTPRK, MRPL9, EEF2, ANK3, BMP2K, LAMC1, CAST, UBA3, MSH4, BTBD3, NOL12, A3GALT2, GPR137, HOXD8,
BMF, CCAR2, ZNF277, RAB1B, ZFP36L2, TUBA1B, NSUN3, GPR21, ADPRM, CSKMT, CCDC121, RPS16, WBP1L, ZNF225, ZNF668, ARID1B, EMG1, POLDIP2, MCCC1, ALAD, CLPX, SYNE4, ESCO2, TMEFF2, PMM1,
FANCC, GCK, JMJD7, CCDC28A, ZNF791, SPRY2, AURKA, KANSL3, ZNF326, HSPA5, ZSCAN30, SIPA1L1, NUDCD1, TAOK3, MRPL20, NINJ1, PDHX, SRRT, SIRT4, TMOD3, HNF4A, NDUFA11, STPG1, DMRTA2, SH3RF2,
TRIM3, PKD1, RIF1, VPS28, USE1, TMEM18, FFAR1, HGD, PACS1, TFEB, SRSF7, TARBP1, CNIH2, PRADC1, YTHDF2, TOB2, BRINP3, ZNF227, HAX1, UGCG, ATP6V1F, INS, IZUMO4, POU4F1, TLE4,
MAZ, RRAS2, NAGK, KBTBD4, BTAF1, TLE6, CEP95, STC2, MYLK, TMEM79, FBXL12, MYLIP, RETSAT, EIPR1, GNAI3, KMT2E, ATP5MC3, TRAPPC2B, SRA1, SPOCK2, SLC1A5, IFNGR2, TMTC2, HNRNPUL2-BSCL2, DIP2B,
PNRC1, HEXIM2, POLR2L, COPS6, CCNO, SLC34A1, UBC, CLTC, ARFGEF2, ISL1, RPL23A, SRP68, CPB1, TMEM126B, WDR33, SDC4, STRAP, APOE, TEX55, PCDH10, ZFP64, TNFRSF6B, WDR89, TOMM40, SCRT1,
SOX6, DDX18, TANK, COPZ1, ALG1, DNAJC25, ZNF79, AASS, NPHP3, TEX10, UGT2B7, GEM, LRRC41, CHGA, SESN2, RPS2, ADAMTS20, GCG, PAN3, ZNF217, CCDC28A-AS1, S1PR5, NAT14, KRT80, TUBB2A,
PSMC3IP, SECISBP2, ZNF26, GNL1, CAMLG, MARCHF4, IMPDH2, PTPN23, CYLD, UBTD2, NAT9, FAM168B, C11orf91, RGS2, TAF1A, PRKRIP1, COQ5, CCSER2, OLIG3, GID8, MMP14, CNKSR3, ZBTB37, DNAJC4, PRKCH,
L1CAM, TES, TXNIP, RRP36, EIF3E, MT-ND1, ID4, ZNF609, SRPRB, BLTP3B, TCF3, LCMT1, DKK1, RAB3GAP1, WHR1, DYNC2I2, MAN1C1, CEBPZ, IER5L, GCNT2, PYCR3, MYOZ3, LONP2, TADA3, PTDSS1,
C1orf21, INTS6, CCNG1, CIAPIN1, MAP2K6, ABTB2, PAQR3, CEMP1, MAP3K12, H2AC12, TMEM126A, INTS13, TMEM138, ERMN, NXN, SOWAHA, PARP12, CHGB, PMAIP1, RAD51AP2, FHOD3, ZBTB40, WDR74, RNF4, MIDN,
THSD8, DHX16, ARHGEF12, ANK2, ZNF37A, FOXP4, LAPTM4A, BAG3, NCOA7, PLA2G4B, TTI2, SLC75A1, SGSM3, DBN1, ALG14, TUT1, GBA1, URM1, PSMC5, JTB, CCHCR1, RIPK2, NKX2-4, KRT15, MAGOH,
GC, H1-10, DAGLB, THAP4, SLC35A2, CETN3, UGP2, ARHGEF28, KLF14, TMEM134, AMD1, ILRUN, HSPBP1, GORASP2, FLRT2, CPNE1, ABHD10, NOXO1, ZNF106, POLDIP3, SEC23B, UBA2, ANTKMT, TICAM2, INTS5,
TLX2, SVOP, RABGAP1L, DENND2A, TAF4, DNAH12, KMT2A, TRAP1, SNTN, MANBAL, CAPZA2, BUB1, TUBB4B, RARB, NEUROG2, MBD3, BRMS1, NDUFB9, KLHL11, SCFD1, TPM1, ZNF626, COL4A1, IFIT2, HDAC4,
IGF2BP2, RAB27A, COP1, MUTYH, FKBP1A, LRRC47, ABTB1, DYNLL2, DVL2, KIAA1614, HECTD3, POLB, ALKBH1, CSDE1, EEF1AKMT2, MTFMT, APIP, IFT52, CCNH, FSAF1, GTF2H5, SPTAN1, SCAF1, SLIRP, ORC5,
PRKCE, VKORC1, CAMK2D, OAZ2, ZNF804A, H3C1, ATP6V1B2, SETD5, KDM4B, DNM2, CCN1, GRAMD2A, APPBP2, ARPC4-TTLL3, ABCA7, SMURF2, PGCKA1, IST1, THY1, HIRA, SMC4, RPS21, MEPCE, TTC9C, NRXN3,
ENTR1, SVBP, SEC22C, PDCD7, INCENP, ESF1, ETS1, CAMK2N1, GAPT, EMP1, NUFIP2, CDH8, IGLV7-46, GABARAP, NR2F1, RPP25L, ZNF207, PLEKHG2, KRT7, TEAD1, TIMM22, TGFB2, LUC7L3, MTG2, BTBD10,
AVL9, PGAM2, FNBP4, CPA4, LRP2BP, ID1, HDLBP, SHB, NFKBIA, SLC25A42, CNTN4, DNAJB11, RPL19, LSM8, PYROXD2, C12orf76, SURF2, ACBD5, RAD23A, RCOR1, SRF, HMGCR, ZNF34, USP39, C11orf98,
PABPC1L, ATAD5, TMEM238, DHPS, STPG4, SPRED1, PCSK1, TNKS2, RWDD2B, SLC46A2, GUF1, YIPF7, CARS2, TRIM38, ZSWIM7, ATP6AP1L, MKNK2, SPNS2, FOXA2, PCIF1, MLXIPL, DYNC1H1, UBE2S, TRAPPC10, LAMA5,
ANKUB1, KRABD2, EOMES, TKT, YEATS2, MAPKAPK2, TXK, POLR3D, XPNPEP1, SNX16, RBM34, RGS7, SRSF2, RUSC1, PSMD1, TNFRSF10D, ACVR1B, RNF151, PHLDA1, UBR3, CLASP1, POLR2K, NAA38, RPL10A, DHX32,
NPL, RCC1, MTF2, ADGRG6, HNRNPH3, ISY1, LRSAM1, ALG10B, BCKDHA, LIN37, HEATR5A, HYCC2, RPS27A, DDIT4, RPS23, TMEM177, ZDHHC21, YWHAQ, NSL1, GMEB1, C11orf16, TMED7, TP53I13, AP2B1, RAB1A,
RNFT2, SLC7A5, ITPR2, ZCCHC17, COTL1, LARP4B, PPP1CC, IFT80, IGSF11, LATS1, DIMT1, OGA, PRICKLE4, CCDC80, PTGES3, PRIM1, MTHFD2L, CDH22, ANKRD23, PROX1, NUF2, H2BC3, ASH1L, ZBTB14, STK3,
FAM174C, MIA3, CDHR3, CD320, SUGT1, TUSC2, IFITM10, BMS1, SNAP47, SERP1, HSD17B11, COMT, DCPH1, FTL, C22orf46P, ATRIP, MRPS18C, MEST, GPCPD1, FN1, CENPU, FRMPD2, H2BC9, GEMIN6, TMEM223,
IL5RA, SF3B6, CCND1, CTXND1, RRAS, LBH, ZNF276, CFAP45, SRSF6, FAM120A, GLG1, MECOM, DOLK, MAPK8IP3, RPL17-C18orf32, MTERF4, WDR55, ANAPC13, TMEM120B, SERAC1, ZNHIT3, DBT, SDHD, DDX41, CHAF1B,
RSRC1, THOC6, FAM76A, VOPP1, LEAP2, INPP4B, TMEM259, ZDHHC4, PALB2, ERF, TBX20, RGS4, ZNF490, CAPN7, ZNF329, MAP4K2, DDX55, CAAP1, CFAP410, GALE, ATP5F1B, CLU, RIOX1, DUSP1, ALKBH5,
MRPL14, RICTOR, LPCAT3, PPP1R15A, EPC2, TOE1, DDX19A, TM7SF2, PUM3, SOX9, ZBTB34, TRAPPC12, MTFR2, THBS1, JMJD8, HCCS, EIF2AK4, EHBP1L1, TOMM70, ADSL, HESX1, MSI2, IGF2BP3, TRNT1, PLCL2,
INPP5E, HOOK2, ATP5F1A, UBAC2, SLC71A1, HAPSTR1, NBPF1, WASHC5, TLN2, TOR1AIP2, WDR25, CNPY4, KCNK16, INPP5K, PCYT1A, OTX2, KMT5B, CHCHD7, EIF2B5, IFT74, MTCH1, ELAPOR1, MKKS, AGTPBP1, CNOT8,
TCF12, COPS3, TMEM37, FABP7, DDAH2, DNAJB14, AOAH, NUDT17, ZRANB2, EPHA3, PPP4C, HOXB3, ATPSCKMT, H2BC13, PDE4D, WNT2B, RPS6, NIN, ZNF513, DLG2, NUSAP1, DPAGT1, ZBTB45, COX7A2L, ADARB1,
FAM193A, GADD45B, JUND, FBRSL1, MDH2, DMPK, PMEL, TTYH2, COX10, ZNF608, RNF139, VMP1, PDZD2, ITGA5, H2AC11, ZBTB49, MIEF1, RPH3AL, FLNC, CARD19, EIF2AK3, EOLA1, RHOC, MOB1A, TFB1M,
ANKRD34A, GNPAT, MTTP, CACUL1, ALKBH6, MSC, CDK12, RAB7A, SEC23IP, SCHIP1, NDUFB1, SMG6, PHOX2B, NPM3, ERVK3-1, CCN2, PDF, CCDC85B, DDX6, RNF215, DAPK3, CCNG2, ARPC4, SBNO1, SGO1,
NDUFAF7, SKIL, PHB2, NDUFS1, PCNX4, TRNP1, TRAF4, IRF2BP2, SOX11, MRPL28, DONSON, ARL15, ENDOG, LIMA1, POR, UNC119, DPY19L4, CLP1, SCRIB, GTPBP8, ID2, USP54, H2BC4, NEURL2, AKAP8L,
ZNF410, TGS1, DUSP4, PRIMPOL, RXRG, SPAG4, CSTF1, VARS2, ATP9B, PPP1R8, RABGGTB, TOMM5, TRAPPC4, RPL36AL, RGS5, PHLDA3, MELTF, MRPS15, CCDC159, ADCY9, ZNF598, CPSF6, TADA1, ZCWPW1, PTX3,
ULK4, TIMP3, MBD6, SCYGR1, B3GALT4, ARID5A, FRS3, BSN, H1-2, IFI35, DDX5, LENG8, OXLD1, CSK, ACTR3, ZNF343, MMP2, WDR27, TBC1D24, SIM1, FAM174A, HSP90AB1, PLEKHO2, BRINP2, SYT17,
C1orf74, NOSIP, H2AC20, CYTH3, MSMP, ZNF547, EIF2A, GNLY, RAD52, APRT, SIX5, HEY1, TUFT1, TRA2A, LRP12, TERF2, ZNF770, TOMM6, BECN1, SYNCRIP, FOXG1, ENC1, RGS22, PTS, GTF2H3,
PPIL3, RDX, CHMP4A, CBX3, NOP53, KIF12, POMP, REC8, MT2A, ATXN2L, WDR5B, KIF21A, DDAH1, ZNF891, FUS, RNF19B, SLC7A11, SMG5, MLX, USP4, KLF10, EMB, U2SURP, RABGAP1, SOCS1,
TAF2, SLC3A2, SLX4IP, CYB5D1, FABP1, ACOX2, PLAU, PNPLA6, SERINC4, TBC1D22A, BAZ2A, RPP38, UMPS, DIPK2A, RIC8B, CHCHD1, SYT7, MARCHF7, SHOX2, HNRNPA1, C17orf75, GSK3B, HOXB4, CD2BP2, VCF1,
AMIGO3, AKIRIN1, CCDC62, CRTC2, VCPKMT, RPS14, SLC25A10, FOXC1, PPP1R3C, TNIP1, BTG1, SPRYD4, ABHD17B, KRT12, ZNF302, SENP5, MMP24OS, ZNFX1, HNRNPH1, RHOBTB3, TUBB8, STK35, C4orf36, NAV2, CCDC150,
PABPN1, GRIK4, UBE2F-SCLY, FDX2, ANKRD36, MAT2A, SNAP23, USO1, MAMDC4, ZNHIT2, H2BC14, EMC6, DYNLRB1, CNRIP1, ZFAND5, ANKRD13C-DT, STAT3, ODR4, OSR2, H2BC15, RSAD1, C1R, GCN1, ANKRD1, PGGT1B,
SYCE2, HECTD2, UBE2F, INTS9, R3HDM4, CCDC183, GATA4, C18orf32, CELSR3, LRTOMT, BTNL8, RPL24, DR1, TERF2IP, LDAH, DTWD1, SFT2D1, PHLDB2, SYTL2, ADSS1, AP1M1, ORAI3, SART3, TAOK1, UTP6,
SAC3D1, LHB, EIF4G2, IDI1, TLNRD1, SDHAF3, KLHL5, MTRFR, CDKN2B, SNAI1, NUMA1, R3HDM2, DPP9, LRFN4, PTGER4, MGAT2, ERCC1, CABYR, ATP11B, NR2C2AP, SELENOF, TRIM25, AFP, SGK2, BCLAF1,
ZNF443, FAM151B, IVD, TBCB, THEM5, HMGA1, B4GALNT3, SAV1, C12orf57, B4GALT7, CPSF1, PIGT, DHDDS, MTIF2, UTP3, ZBTB24, FBXW9, SIPA1L3, MSLNL, RBM47, LIF, EHMT1, TMEM245, DXO, HCFC1R1,
TTC5, SARNP, NFRKB, MITF, MRPS14, EPN1, TTC33, PAX5, CNST, CCNB1, ASAP1, ATXN1L, CCDC136, CCDC97, INO80, ZNF425, FOXE1, CDKL3, ZSCAN2, NPEPL1, RIOX2, CEP63, TXNDC9, WDR7, SPRY1,
APOLD1, FOXA3, ATG13, ZC3H6, CHAC2, SRSF3, EIF4A1, SS18, RABGEF1, SFPQ, ERCC3, NAT10, MDP1, SLC35E1, ZMYND8, SLC15A4, PDX1, LYNX1, PSMA4, AFF1, OSBPL2, POLR2A, TMSB10, TAB3, PPP1R12C,
COA6, MTHFD2, SLC25A17, PRPF39, AMIGO2, SHTN1, AMDHD2, FAM227B, VAMP4, ARHGAP26, PGBD4, POU6F2, MAD2L1, AKIRIN2, COL11A1, LRATD2, SLC38A12, IER5, IDE, RPS15A, DOCK4, SLC2A3, FLOT1, KIF3B, CCNI,
PPP1R37, TIGD1, SART1, ATRN, EVI5L, UBE2D4, H1-4, TAF12, NDUFAF5, CS, FBXW2, RBX1, HBP1, RPS27, RBBP5, DDX42, RPS6KB2, PARP4, SPSB1, HNRNPAB, UCKL1, SURF6, RABEPK, SYMPK, DDX47,
BIRC2, KCNMB2, HAUS2, TSLIG3C, TRIM33, SLC5A3, LYRM2, SIL1, TCF19, TMEM68, PRAF2, USF2, TRAF7, TNS2, C11orf65, ZNF397, JUNB, HMGN2, LAT2, TARS2, TRAPPC2, RPS12, FCF1, CRLS1, DUSP5,
SPEM1, ABCB1, STXBP5, SETD1B, TRMT10A, ZBTB4, RAB3C, FIBP, ATP7B, PPP2R5A, H1-5, CGGBP1, ABLIM2, ECE2, MED18, FLCN, MYL6, PPP1R12A, ELOC, H1-3, PIAS3, ANXA11, H2AC6, SLC12A6, MAP4K5,
PDCD2, KIF5B, TENM2, FOXI3, BRD4, ABT1, GANAB, RBM39, YARS2, UNC119B, H4C1, H2AC21, DIDO1, KRT86, PRRG2, FASTK, YIF1A, RPL27A, CCDC192, MRLN, APLP2, BDH2, SLC51B
